Organism: Xenopus laevis
Source: Gene Ontology annotations
Aspect: biological process
Evidence codes: IEA electronic annotation

Genes annotated directly (3):
- tbc1d20.2.L (TBC1 domain family, member 20, gene 2 L homeolog): acts upstream of or within, IEA
- tbc1d20.S (TBC1 domain family member 20 S homeolog): acts upstream of or within, IEA
- tbc1d20.L (TBC1 domain family member 20 L homeolog): acts upstream of or within, IEA

Further genes annotated to more specific terms (34):
aktip.L aktip.S atp13a2.L cul3.L cul3.S dnajc13.L dnajc13.S hook2.L hook3.S klhl12.L lamtor1.S pef1.L pheta1.L pheta2.L pheta2.S pikfyve.L scap.S sec23a.L sec23a.S sec23b.L serpine2.L serpine2.S snx33.S tfg.L tfg.S
uso1.L uso1.S vamp2.L vamp7.L vamp7.S vps37b.L vps37b.S vps41.S XB5957062.L

GO term: vesicle organization
A process that is carried out at the cellular level which results in the assembly, arrangement of constituent parts, or disassembly of a vesicle.
Identifier: GO:0016050
Synonyms: vesicle organisation
Parent terms: is a organelle organization
Child terms with annotated genes: phagolysosome assembly (1); vesicle budding from membrane (10); vesicle coat assembly (6); vesicle fusion (8); endosome organization (14); secretory granule organization (2); pigment granule organization (1)
